egg laying event infrequent
Caenorhabditis elegans, WormBase phenotype annotations

The rate of the intrinsic behavioral program that serves to move fertilized eggs down the uterus, through the vulva, and out of the worm onto the substrate is reduced compared to that observed in control animals (Wormatlas).

Identifier: WBPhenotype:0001330
Parent terms: is a egg laying defective; is a egg laying irregular

Genes whose perturbation gives this phenotype (2):
- calu-1 (EF-hand domain-containing protein;Reticulocalbin-3): (RNAi) WBPaper00035135
- egl-36 (Potassium voltage-gated channel protein egl-36): (allele) WBPaper00000914
